# hypertrophic pyloric stenosis

Organism: Homo sapiens
Source: DISEASES (Jensen lab), experiments channel; confidence from 1 to 5

A pyloric stenosis characterized by the enlargement of the muscle surrounding the pylorus, causing severe projectile non-bilious vomiting.

Genes annotated directly: confidence 1, TIGA (11):
- BARX1 (BARX homeobox 1)
- STC2 (stanniocalcin 2)
- SIK3 (SIK family kinase 3)
- ZPR1 (ZPR1 zinc finger)
- APOC3 (apolipoprotein C3)
- BUD13 (BUD13 spliceosome associated protein)
- PTPDC1 (protein tyrosine phosphatase domain containing 1)
- APOA5 (apolipoprotein A5)
- SLMAP (sarcolemma associated protein)
- APOA1 (apolipoprotein A1)
- APOA4 (apolipoprotein A4)

Genes annotated directly: confidence 2, TIGA (5):
BNIP1, COX7A2L, CREBRF, EML4, NKX2-5

Identifier: DOID:12638
Synonyms: congenital hypertrophic pyloric stenosis; congenital or infantile stricture of pylorus; MIM:PS179010
Parent terms: is a pyloric stenosis
